# Amlexanox

Organism: Homo sapiens
Source: DSigDB
Evidence: kinase inhibitor profiling, MRC panel

Targets (6):
- CHEK2 (checkpoint kinase 2): 12.0% of control activity at 10.00uM
- MAP3K9 (mitogen-activated protein kinase kinase kinase 9): 6.0% of control activity at 10.00uM
- PIM3 (Pim-3 proto-oncogene, serine/threonine kinase): 14.0% of control activity at 10.00uM
- MYLK (myosin light chain kinase): 13.0% of control activity at 10.00uM
- FLT1 (fms related receptor tyrosine kinase 1): 15.0% of control activity at 10.00uM
- MAP3K11 (mitogen-activated protein kinase kinase kinase 11): 10.0% of control activity at 1.00uM; 5.0% of control activity at 10.00uM
